microRNA set: TUBB2B
Species: Homo sapiens
Database: miEAA, miRTarBase mature

microRNAs (6):
hsa-miR-615-3p hsa-miR-124-3p hsa-miR-186-5p hsa-miR-92a-3p hsa-miR-877-5p hsa-miR-1-3p
